enzyme inhibitor activity
Saccharomyces cerevisiae S288C, Gene Ontology annotations

A molecular function regulator that reduces a catalytic activity.

Identifier: GO:0004857
Parent terms: is a enzyme regulator activity; is a molecular function inhibitor activity
Child terms with annotated genes: GTPase inhibitor activity (2); ornithine decarboxylase inhibitor activity (1); telomerase inhibitor activity (3); kinase inhibitor activity (19); phosphatase inhibitor activity (14); peptidase inhibitor activity (5); ubiquitin-protein transferase inhibitor activity (3); ornithine carbamoyltransferase inhibitor activity (1); nuclease inhibitor activity (2); RNA helicase inhibitor activity (1); guanyl nucleotide exchange factor inhibitor activity (1); ribonucleoside-diphosphate reductase inhibitor activity (3)
Aspect: molecular function
Evidence codes: IDA direct assay; IMP mutant phenotype; NAS non-traceable author statement

Genes annotated directly (8):
- MCK1 (serine/threonine/tyrosine protein kinase MCK1): enables, IMP PMID:22918234
- SYP1 (Syp1p): enables, IDA PMID:19962315
- DCS2 (5'-(N(7)-methyl 5'-triphosphoguanosine)-(mRNA) diphosphatase): enables, IDA PMID:16963086; IDA (has input DCS1) PMID:16963086
- HED1 (Hed1p): enables, IDA PMID:18347097; IMP (has input RAD51) PMID:27483004
- RFU1 (Rfu1p): enables, IDA (has input DOA4) PMID:19410548
- MUS81 (Mus81p): enables, IDA (has input SRS2) PMID:25765656
- IGD1 (Igd1p): enables, IDA PMID:21585652; IMP PMID:21585652
- INH1 (ATPase inhibitor): enables, IDA PMID:12167646

Complexes and other annotated entities (1):
- Mitotic checkpoint complex, MAD2-MAD3-BUB3-CDC20: enables, NAS PMID:10704439

Further genes annotated to more specific terms (55):
- ACM1 (Acm1p)
- BCY1 (cAMP-dependent protein kinase regulatory subunit BCY1)
- CAR1 (arginase)
- CDC13 (telomere-binding protein CDC13)
- CDC6 (AAA family ATPase CDC6)
- CIP1 (Cip1p)
- CKB1 (casein kinase 2 regulatory subunit CKB1)
- CKB2 (casein kinase 2 regulatory subunit CKB2)
- DIF1 (Dif1p)
- ERI1 (Eri1p)
- FAR1 (cyclin-dependent protein serine/threonine kinase inhibiting protein FAR1)
- GAL80 (transcription regulator GAL80)
- GCN2 (serine/threonine-protein kinase GCN2)
- GIR2 (Gir2p)
- GLC8 (PP1-complex regulatory subunit GLC8)
- GPB1 (Gpb1p)
- GPB2 (Gpb2p)
- HUG1 (Hug1p)
- ICE2 (Ice2p)
- IGO1 (phosphatase regulator)
- IGO2 (phosphatase regulator)
- ISC10 (Isc10p)
- LRE1 (Lre1p)
- MAK11 (Mak11p)
- MMS21 (SUMO ligase MMS21)
- MND2 (Mnd2p)
- MON1 (guanine nucleotide exchange factor MON1)
- NET1 (Net1p)
- NOP8 (Nop8p)
- OAZ1 (Oaz1p)
- PAB1 (polyadenylate-binding protein)
- PAI3 (Pai3p)
- PBI2 (Pbi2p)
- PHO81 (Pho81p)
- PIF1 (DNA helicase PIF1)
- PXR1 (telomerase inhibitor)
- ROY1 (Roy1p)
- RTS3 (Rts3p)
- SDS22 (type 1 protein phosphatase-activating protein SDS22)
- SDS23 (Sds23p)
- SDS24 (Sds24p)
- SIC1 (cyclin-dependent protein serine/threonine kinase inhibiting protein SIC1)
- SIS2 (phosphopantothenoylcysteine decarboxylase complex subunit SIS2)
- SML1 (ribonucleotide reductase inhibiting protein SML1)
- SPL2 (Spl2p)
- TFS1 (Tfs1p)
- TYC1 (Tyc1p)
- VHS3 (phosphopantothenoylcysteine decarboxylase complex subunit VHS3)
- YHR138C (uncharacterized protein)
- YIH1 (Yih1p)
- YLR179C (uncharacterized protein)
- YPI1 (type 1 protein phosphatase-activating protein YPI1)
- YRA1 (RNA-binding protein YRA1)
- ZDS1 (Zds1p)
- ZDS2 (Zds2p)
